GO term: centrosome cycle
Species: Xenopus tropicalis
Database: Gene Ontology annotations
Description: The cell cycle process in which centrosome duplication and separation takes place. The centrosome cycle can operate with a considerable degree of independence from other processes of the cell cycle.
Identifier: GO:0007098
Synonyms: centrosome organisation; centrosome organization
Parent terms: is a cell cycle process; is a microtubule organizing center organization
Child terms with annotated genes: centriole-centriole cohesion (4); centrosome duplication (26); centrosome separation (4)
Aspect: biological process
Evidence codes: IBA biological aspect of ancestor; IEA electronic annotation; ISS sequence or structural similarity

Genes annotated directly (9):
- haus5 (HAUS augmin like complex subunit 5): acts upstream of or within, IEA | involved in, IBA
- aurka (aurora kinase A): acts upstream of or within, IEA
- haus2 (HAUS augmin like complex subunit 2): acts upstream of or within, IEA | involved in, IBA
- cep44 (centrosomal protein 44kDa): acts upstream of or within, ISS
- haus4 (HAUS augmin like complex subunit 4): acts upstream of or within, IEA | involved in, IBA
- pclaf (PCNA clamp associated factor): acts upstream of or within, ISS
- sdccag8 (serologically defined colon cancer antigen 8): acts upstream of or within, IEA
- uvrag (UV radiation resistance associated): acts upstream of or within, IEA
- bbs4 (Bardet-Biedl syndrome 4): acts upstream of or within, ISS

Genes annotated directly: involved in, IBA (7):
haus1, hepacam2, KIAA1614, LOC100488374, pard6b, pard6g, pde4dip

Further genes annotated to more specific terms (28):
- c2cd3 (C2 calcium-dependent domain containing 3)
- ccdc57 (coiled-coil domain containing 57)
- ccp110 (centriolar coiled-coil protein 110kDa)
- cdk5rap2 (CDK5 regulatory subunit associated protein 2)
- cep152 (centrosomal protein 152kDa)
- cep192 (centrosomal protein 192kDa)
- cep63 (centrosomal protein 63kDa)
- cetn2 (centrin 2)
- cetn4 (centrin 4)
- ckap5 (cytoskeleton associated protein 5)
- cntln (centlein)
- cntrob (centrobin, centriole duplication and spindle assembly protein)
- cpap (centrosome assembly and centriole elongation protein)
- deup1 (deuterosome assembly protein 1)
- KIAA0753 (KIAA0753)
- nde1 (nudE neurodevelopment protein 1)
- ndel1 (nudE neurodevelopment protein 1 like 1)
- plk4 (polo like kinase 4)
- poc1b (POC1 centriolar protein B)
- rttn (rotatin)
- sac3d1 (SAC3 domain containing 1)
- sass6 (SAS-6 centriolar assembly protein)
- sass6l (spindle assembly 6 like)
- sgo1 (shugoshin 1)
- tcp10l2 (t-complex 10 like 2)
- usp33 (ubiquitin specific peptidase 33)
- wdr62 (WD repeat domain 62)
- wdr90 (WD repeat domain 90)
